GO term: cilium-dependent cell motility
Species: Macaca mulatta
Database: Gene Ontology annotations
Description: Cell motility due to the motion of one or more eukaryotic cilia. A eukaryotic cilium is a specialized organelle that consists of a filiform extrusion of the cell surface. Each cilium is bounded by an extrusion of the cytoplasmic (plasma) membrane, and contains a regular longitudinal array of microtubules, anchored basally in a centriole.
Identifier: GO:0060285
Synonyms: cilium cell motility; microtubule-based flagellar cell motility
Parent terms: is a cilium or flagellum-dependent cell motility
Child terms with annotated genes: flagellated sperm motility (121); cilium movement involved in cell motility (131)
Aspect: biological process
Evidence codes: IBA biological aspect of ancestor; IEA electronic annotation

Genes annotated directly (7):
- EFHC1 (EF-hand domain containing 1): involved in, IBA
- DRC2 (dynein regulatory complex subunit 2): involved in, IBA
- RFX3 (regulatory factor X3): involved in, IEA
- DNAAF2 (dynein axonemal assembly factor 2): involved in, IEA; IBA
- DNAH2 (dynein axonemal heavy chain 2): involved in, IEA
- SELENOI (selenoprotein I): involved in, IBA; IEA
- CCDC39 (coiled-coil domain 39 molecular ruler complex subunit): involved in, IBA; IEA

Further genes annotated to more specific terms (130):
NME7, TTLL3, DNAH5, ATP1A4, DNAAF6, DNAH8, DUSP21, CATSPERZ, CATSPER4, SLC9B2, CATSPER1, CFAP43, CATSPER2, CFAP90, RSPH4A, DNALI1, DRC7, CFAP68, TEKT1, EFHB, CCDC181, ING2, DYNC2H1, CFAP45, SPEF2,
DNAH9, CFAP54, DNAAF11, CATSPERE, TTC21A, ARMC12, CEP78, DNAH7, TUBA4A, DZIP1, CFAP61, CFAP107, CCDC146, STPG3, DRC5, LRRC23, MEIG1, ADCY3, NME8, TEKT4, CFAP65, AKAP4, DNAH1, DRC4, DNAI3,
CFAP206, CABS1, EFHC2, SPMIP8, ZMYND12, CATSPER3, SPMIP9, IQUB, QRICH2, SEPTIN12, TTLL5, CIMAP1B, AKAP3, DNAH6, TXNDC2, SPACA9, TPGS1, EFCAB9, SPMIP11, CFAP157, ATP2B4, CFAP44, EFCAB6, ENKUR, SPEM1,
TTLL8, CFAP77, TEKT3, RIBC1, CFAP161, CFAP210, SPMIP6, CFAP46, CIMAP1A, DRC9, TEKTIP1, RIBC2, SORD, MNS1, DDX4, TEKT2, SLC22A16, TEKT5, SPMIP10, TBC1D21, ROPN1L, ROPN1, GK2, CFAP97D1, SPAG8,
CIMIP2A, BBOF1, VDAC3, CEP131, TNP1, CFAP47, ARMC2, HOATZ, TSSK6, DNHD1, CFAP58, TTLL1, YIF1B, CFAP20, PIERCE2, PIERCE1, CFAP95, TMEM232, LRRC46, TTC12, CFAP276, LZTFL1, CFAP52, CIMIP2C, RSPH6A,
A0A5F8AR36, TSSK4, ROPN1B, DNAH3, PFN4
